Organism: Schizosaccharomyces pombe
Source: Gene Ontology annotations
Aspect: molecular function
Evidence codes: EXP inferred from experiment; IBA biological aspect of ancestor; ISO sequence orthology

Genes annotated directly (4):
- ahk1 (protein ahk1): enables, ISO
- spa2 (GTPase-activating protein): enables, IBA
- ste7 (meiosis specific arrestin family membrane adaptor Ste7): enables, EXP (has input ste4; part of positive regulation of pheromone response MAPK cascade) PMID:41844616; EXP (has input byr1; part of positive regulation of pheromone response MAPK cascade) PMID:41844616; EXP (has input spk1; part of positive regulation of pheromone response MAPK cascade) PMID:41844616
- tpx1 (thioredoxin peroxidase Tpx1): enables, EXP PMID:37572670

GO term: MAP kinase scaffold activity
The binding activity of a molecule that functions as a physical support for the assembly of a multiprotein mitogen-activated protein kinase (MAPK) complex. Binds multiple kinases of the MAPKKK cascade, and also upstream signaling proteins, permitting those molecules to function in a coordinated way. Bringing together multiple enzymes and their substrates enables the signal to be transduced quickly and efficiently.
Identifier: GO:0005078
Synonyms: MAP-kinase scaffold protein activity
Parent terms: is a signaling adaptor activity; is a protein complex scaffold activity
